# myosin II filament

Organism: Homo sapiens
Source: Gene Ontology annotations
Aspect: cellular component
Evidence codes: IDA direct assay; IEA electronic annotation

A bipolar filament composed of myosin II molecules.

Genes annotated directly (3):
- MYH14 (myosin heavy chain 14): located in, IDA PMID:24072716; IEA
- MYH10 (myosin heavy chain 10): located in, IDA PMID:24072716; IEA
- MYH9 (myosin heavy chain 9): located in, IDA PMID:24072716

Identifier: GO:0097513
Parent terms: is a myosin filament
